GO term: acetyl-CoA carboxylase activity
Species: Candida albicans SC5314
Database: Gene Ontology annotations
Description: Catalysis of the reaction: ATP + acetyl-CoA + HCO3- = ADP + phosphate + malonyl-CoA.
Identifier: GO:0003989
Parent terms: is a CoA carboxylase activity
Aspect: molecular function
Evidence codes: IBA biological aspect of ancestor

Genes annotated directly (1):
- ACC1 (acetyl-CoA carboxylase): enables, IBA
